Organism: Macaca mulatta
Source: Gene Ontology annotations
Aspect: biological process
Evidence codes: IBA biological aspect of ancestor; IEA electronic annotation

Genes annotated directly (3):
- QKI (QKI, KH domain containing RNA binding): involved in, IEA
- STAU1 (staufen double-stranded RNA binding protein 1): involved in, IBA
- STAU2 (staufen double-stranded RNA binding protein 2): involved in, IBA

GO term: intracellular mRNA localization
Any process in which mRNA is transported to, or maintained in, a specific location within the cell.
Identifier: GO:0008298
Synonyms: establishment and maintenance of intracellular RNA localization; intracellular mRNA localisation; mRNA localization, intracellular
Parent terms: is a RNA localization
